# extrapulmonary tuberculosis

Organism: Xenopus laevis
Source: Alliance of Genome Resources disease annotations
Evidence codes: IEA electronic annotation

A tuberculosis that occurs at body sites other than the lung.

Associated genes (5):
- clec4m.L (C-type lectin domain family 4 member M L homeolog): implicated via orthology, IEA based on CLEC4M (Hsa)
- cxcl8a.L (C-X-C motif chemokine ligand 8a gene 1 L homeolog): marker via orthology, IEA based on CXCL8 (Hsa)
- cxcl8a.S (C-X-C motif chemokine ligand 8a gene 1 S homeolog): marker via orthology, IEA based on CXCL8 (Hsa)
- ereg.L (epiregulin L homeolog): implicated via orthology, IEA based on EREG (Hsa)
- ereg.S (epiregulin S homeolog): implicated via orthology, IEA based on EREG (Hsa)

Further genes annotated to more specific terms (18):
ada.2.S, ada.L, ada.S, ada2.L, ada2.S, ccr2.L, ccr2.S, foxp3.L, foxp3.S, il1b.L, il1b.S, il4r.L, il4r.S, mmp9.2.L, mmp9.2.S, mmp9.S, tnc.L, tnc.S

Identifier: DOID:0050598
Parent terms: is a tuberculosis
Child terms with annotated genes: pleural tuberculosis (16); urogenital tuberculosis (2)
